structural constituent of bone
Sus scrofa, Gene Ontology annotations

The action of a molecule that contributes to the structural integrity of bone.

Identifier: GO:0008147
Parent terms: is a structural molecule activity
Aspect: molecular function
Evidence codes: IBA biological aspect of ancestor; ISS sequence or structural similarity

Genes annotated directly (1):
- BGLAP (bone gamma-carboxyglutamate protein): enables, IBA; ISS
